# regulation of androgen receptor signaling pathway

Organism: Dictyostelium discoideum
Source: Gene Ontology annotations
Aspect: biological process
Evidence codes: ISS sequence or structural similarity

Any process that modulates the rate, frequency, or extent of the androgen receptor signaling pathway.

Genes annotated directly (1):
- prmt2 (protein arginine methyltransferase): involved in, ISS

Identifier: GO:0060765
Synonyms: regulation of androgen receptor signalling pathway
Parent terms: is a regulation of intracellular steroid hormone receptor signaling pathway
Regulates: regulates androgen receptor signaling pathway
